Organism: Homo sapiens
Source: DisGeNET, all sources
Class: Disease or Syndrome

Score below 0.1, mostly text-mined (23):
CD40LG, ALB, CD40, GFAP, HLA-DQB1, HLA-DRB1, IL6, IL6ST, GNE, P2RX1, P2RX3, P2RX4, P2RX5, P2RX7, P2RY1, P2RY2, P2RX6, LRPPRC, P2RX2, OR4G1P, GPAT3, RBM45, P2RX5-TAX1BP3

Disease: Toxoplasmosis, Cerebral
UMLS: C0085315
